Vasculature-pericyte Cell
Homo sapiens, Enrichr library Tabula Sapiens

Set type: marker genes of a cell type
Resource: https://tabula-sapiens-portal.ds.czbiohub.org/

Genes (100):
A2M, ACTA2, ACTG1, ADAMTS1, ADIRF, B2M, C11orf96, CALD1, CST3, DSTN, EEF1A1, FAU, FLNA, FOS, FTH1, IFITM3, IGFBP5, IGFBP7, ITGB1, LGALS1, LMOD1, LPP, MAP1B, MGP, MT-ATP6,
MT-CO1, MT-CO2, MT-CO3, MT-CYB, MT-ND1, MT-ND2, MT-ND3, MT-ND4, MT1E, MT2A, MYH11, MYL6, MYL9, NR2F2, PTMA, RGS5, RPL10A, RPL11, RPL12, RPL13A, RPL15, RPL18, RPL18A, RPL19, RPL21,
RPL23A, RPL27A, RPL28, RPL29, RPL3, RPL30, RPL32, RPL34, RPL35, RPL35A, RPL36, RPL37, RPL37A, RPL41, RPL5, RPL6, RPL7A, RPL8, RPL9, RPLP1, RPLP2, RPS11, RPS14, RPS16, RPS18,
RPS19, RPS2, RPS23, RPS24, RPS27, RPS27A, RPS28, RPS3, RPS3A, RPS4X, RPS6, RPS7, RPS8, RPS9, S100A6, SPARCL1, STEAP4, SYNPO2, TAGLN, TIMP3, TMSB4X, TPM1, TPM2, TPT1, VIM
